Organism: Saccharomyces cerevisiae S288C
Source: Alliance of Genome Resources disease annotations
Evidence codes: IEA electronic annotation

Associated genes (1):
- HSP60 (chaperone ATPase HSP60): implicated via orthology, IEA based on HSPD1 (Hsa)

Disease: hypomyelinating leukodystrophy 4
A hypomyelinating leukodystrophy characterized by autosomal recessive inheritance of hypotonia, nystagmus, psychomotor developmental delay, and severe hypomyelinating leukoencephalopathy that has material basis in homozygous mutation in the HSPD1 gene on chromosome 2q33.
Identifier: DOID:0060789
Synonyms: HLD4; MITCHAP60 disease; mitochondrial HSP60 chaperonopathy; Pelizaeus-Merzbacher-like disease due to HSPD1 mutation
Parent terms: is a autosomal recessive disease; is a hypomyelinating leukodystrophy; is a mitochondrial metabolism disease
